# plasma membrane fusion (GO:0045026)

Organism: Caenorhabditis elegans
Source: WormEnrichr library GO Biological Process GeneRIF Predicted zscore
Set type: genes predicted for the term from their co-expression with genes already linked to it

Genes (200):
acy-1, acy-3, aex-3, agr-1, ajm-1, alg-1, apl-1, asd-2, atgp-1, B0198.3, B0353.1, bam-2, blmp-1, bug-1, C02B10.3, C05A9.2, C05E11.3, C11E4.6, C17H11.6, C29H12.6, C35E7.4, camt-1, ccb-1, cdh-9, ceh-20,
ceh-34, ceh-48, ceh-6, cfi-1, chts-1, clc-6, clc-8, cpna-5, ctbp-1, cutl-28, daf-19, ddr-2, dep-1, dlg-1, dsh-1, dyc-1, efn-2, egl-19, egl-30, egl-44, ephx-1, eva-1, exc-5, exc-7, F07A5.4,
F10E7.9, F10G8.8, F11D5.1, F14B8.5, F25F8.1, F26F12.3, F28E10.1, F32B5.7, F33G12.6, F38B6.6, F42C5.9, F43B10.1, F47G4.4, F54E4.3, F57A8.1, fln-2, fmil-1, frm-2, frm-3, ftt-2, gid-2, gldi-7, gogo-1, H10E21.5, hif-1,
his-71, hlb-1, hlh-30, hst-3.2, ikb-1, inx-1, inx-5, jac-1, jip-1, jmjd-3.1, jnk-1, jph-1, K05F1.6, K09F5.6, kal-1, kin-29, klc-2, lad-2, ldb-1, lin-14, lin-17, lin-59, lntl-1, lrch-1, ltd-1,
madd-2, magu-2, magu-4, mapk-15, max-1, mig-10, mig-39, miz-1, nab-1, ncam-1, ncx-3, nep-21, nhr-1, nhr-3, nlr-1, nsy-4, pha-4, pitp-1, plc-1, plx-2, pros-1, ptp-1, ptp-3, ptr-5, R03H10.2,
R07G3.8, rgs-1, rgs-6, rhgf-2, rig-1, rig-3, rrc-1, rsf-1, sad-1, scd-1, sdn-1, sem-4, set-19, shn-1, slo-1, sma-9, snf-1, soc-2, spc-1, spv-1, stn-1, sup-12, sup-37, syd-1, syd-2,
syd-9, syg-1, syg-2, sym-2, T13H5.1, T14B1.1, T19C3.4, T19C4.1, T28D6.4, tag-278, tmc-2, tmem-184, toca-1, tpa-1, tsp-17, ttbk-7, ttx-1, ttyh-1, uig-1, unc-1, unc-103, unc-115, unc-14, unc-2, unc-36,
unc-43, unc-44, unc-53, unc-6, unc-64, unc-70, unc-73, unc-83, unc-9, vab-3, vab-9, W03G11.4, W06H8.6, wrk-1, Y43F8C.3, Y54G2A.26, Y64G10A.7, Y67D8C.9, Y97E10AR.1, zag-1, ZC443.3, zfh-2, zfp-1, ZK265.7, ZK287.1
